Organism: Homo sapiens
Source: Enrichr library CellMarker Augmented 2021
Set type: marker genes of a cell type
Resource: http://biocc.hrbmu.edu.cn/CellMarker/

Genes (99):
- RARRES2 (retinoic acid receptor responder 2)
- UNC13B (unc-13 homolog B)
- ZNF423 (zinc finger protein 423)
- SEMA6A (semaphorin 6A)
- GJA5 (gap junction protein alpha 5)
- CLEC14A (C-type lectin domain containing 14A)
- CADPS2 (calcium dependent secretion activator 2)
- CYP4X1 (cytochrome P450 family 4 subfamily X member 1)
- APLNR (apelin receptor)
- COL21A1 (collagen type XXI alpha 1 chain)
- PLPP3 (phospholipid phosphatase 3)
- RASL12 (RAS like family 12)
- TRIM2 (tripartite motif containing 2)
- PTPRD (protein tyrosine phosphatase receptor type D)
- SORBS2 (sorbin and SH3 domain containing 2)
- GJA1 (gap junction protein alpha 1)
- RBP1 (retinol binding protein 1)
- SERPING1 (serpin family G member 1)
- CTTNBP2 (cortactin binding protein 2)
- PDGFRA (platelet derived growth factor receptor alpha)
- INSR (insulin receptor)
- SMOC2 (SPARC related modular calcium binding 2)
- SPARCL1 (SPARC like 1)
- SLCO2A1 (solute carrier organic anion transporter family member 2A1)
- RGS5 (regulator of G protein signaling 5)
- ADGRF5 (adhesion G protein-coupled receptor F5)
- GPRC5B (G protein-coupled receptor class C group 5 member B)
- NAV2 (neuron navigator 2)
- CYYR1 (cysteine and tyrosine rich 1)
- ALPK3 (alpha kinase 3)
- ITGA9 (integrin subunit alpha 9)
- PTN (pleiotrophin)
- GJA4 (gap junction protein alpha 4)
- RBPMS (RNA binding protein, mRNA processing factor)
- LDB2 (LIM domain binding 2)
- SHROOM4 (shroom family member 4)
- GPC4 (glypican 4)
- CDH5 (cadherin 5)
- FRZB (frizzled related protein)
- PCDH1 (protocadherin 1)
- MAGI1 (membrane associated guanylate kinase, WW and PDZ domain containing 1)
- VWA1 (von Willebrand factor A domain containing 1)
- ANGPTL2 (angiopoietin like 2)
- EDNRB (endothelin receptor type B)
- COL14A1 (collagen type XIV alpha 1 chain)
- EFS (embryonal Fyn-associated substrate)
- FGD5 (FYVE, RhoGEF and PH domain containing 5)
- SEMA6D (semaphorin 6D)
- TSPAN11 (tetraspanin 11)
- BGN (biglycan)
- TEK (TEK receptor tyrosine kinase)
- PDZRN3 (PDZ domain containing ring finger 3)
- MFAP4 (microfibril associated protein 4)
- UNC5B (unc-5 netrin receptor B)
- DPYSL3 (dihydropyrimidinase like 3)
- RAMP2 (receptor activity modifying protein 2)
- ENTREP1 (endosomal transmembrane epsin interactor 1)
- ID4 (inhibitor of DNA binding 4)
- VEGFA (vascular endothelial growth factor A)
- TRIL (TLR4 interactor with leucine rich repeats)
- COL1A2 (collagen type I alpha 2 chain)
- KDR (kinase insert domain receptor)
- CGNL1 (cingulin like 1)
- NES (nestin)
- FREM1 (FRAS1 related extracellular matrix 1)
- PKDCC (protein kinase domain containing, cytoplasmic)
- PROX1 (prospero homeobox 1)
- CFTR (CF transmembrane conductance regulator)
- PROM1 (prominin 1)
- MXRA5 (matrix remodeling associated 5)
- CX3CL1 (C-X3-C motif chemokine ligand 1)
- PLXNB1 (plexin B1)
- SULF1 (sulfatase 1)
- FMOD (fibromodulin)
- IGFBP5 (insulin like growth factor binding protein 5)
- DACT2 (dishevelled binding antagonist of beta catenin 2)
- ADAMTS9 (ADAM metallopeptidase with thrombospondin type 1 motif 9)
- SORBS1 (sorbin and SH3 domain containing 1)
- RUNX1T1 (RUNX1 partner transcriptional co-repressor 1)
- FLT1 (fms related receptor tyrosine kinase 1)
- TIMP3 (TIMP metallopeptidase inhibitor 3)
- APOE (apolipoprotein E)
- C1QTNF5 (C1q and TNF related 5)
- FARP1 (FERM, ARH/RhoGEF and pleckstrin domain protein 1)
- TMEM47 (transmembrane protein 47)
- CXCL12 (C-X-C motif chemokine ligand 12)
- ANO1 (anoctamin 1)
- DNALI1 (dynein axonemal light intermediate chain 1)
- HEPH (hephaestin)
- ADGRL4 (adhesion G protein-coupled receptor L4)
- KIAA1217 (KIAA1217)
- LMOD1 (leiomodin 1)
- COL4A2 (collagen type IV alpha 2 chain)
- ADGRL2 (adhesion G protein-coupled receptor L2)
- TOX3 (TOX high mobility group box family member 3)
- NYNRIN (NYN domain and retroviral integrase containing)
- JAG1 (jagged canonical Notch ligand 1)
- PREX2 (phosphatidylinositol-3,4,5-trisphosphate dependent Rac exchange factor 2)
- COL4A1 (collagen type IV alpha 1 chain)

Gene set: Corneal Endothelial cell:Corneal Endothelium
